Gene set: PMC3573729-nl3042917 Si 005.xlsx-OWY Overlap With ANOVA-WEINBERG SOX2 TARGETS SOX2
Species: Homo sapiens
Database: Enrichr library Rummagene transcription factors
Study: PMC3573729
Set type: gene sets mined from supplementary tables of open-access papers
Resource: https://rummagene.com/

Genes (26):
HSP90AB3P, SKIL, FTL, SASH1, KIAA0319L, USP49, LOXL2, ARF3, GNG10, OXA1L, AGO2, RBPMS, TEAD2, DUSP6, HSP90AB1, SCNN1A, LHPP, PNISR, NKTR, NIP7, MAN2C1, SERPINA1, ZIK1, SORT1, TNFAIP2,
RRS1
